Organism: Homo sapiens
Source: RegNetwork

Targets (24):
- ACTN4 (actinin alpha 4)
- AKAP12 (A-kinase anchoring protein 12)
- BCL6 (BCL6 transcription repressor)
- CDKN1A (cyclin dependent kinase inhibitor 1A)
- CYP7A1 (cytochrome P450 family 7 subfamily A member 1)
- ESR1 (estrogen receptor 1)
- HDAC3 (histone deacetylase 3)
- HDC (histidine decarboxylase)
- HIF1A (hypoxia inducible factor 1 subunit alpha)
- KAT5 (lysine acetyltransferase 5)
- MAML1 (mastermind like transcriptional coactivator 1)
- MEF2A (myocyte enhancer factor 2A)
- MEF2C (myocyte enhancer factor 2C)
- MEF2D (myocyte enhancer factor 2D)
- MMP10 (matrix metallopeptidase 10)
- NCOR2 (nuclear receptor corepressor 2)
- NR4A1 (nuclear receptor subfamily 4 group A member 1)
- PPARD (peroxisome proliferator activated receptor delta)
- PRKD1 (protein kinase D1)
- PRKD2 (protein kinase D2)
- SIN3A (SIN3 transcription regulator family member A)
- YWHAG (tyrosine 3-monooxygenase/tryptophan 5-monooxygenase activation protein gamma)
- YWHAQ (tyrosine 3-monooxygenase/tryptophan 5-monooxygenase activation protein theta)
- ZBTB16 (zinc finger and BTB domain containing 16)

Regulator: HDAC7 (histone deacetylase 7)
